BCL2L13 (Homo sapiens): relations recorded in curated interaction databases

BCL2L13 interacts with ADIPOQ (IntAct/BioGRID) [PMID 32296183]; AGTRAP (IntAct/BioGRID) [PMID 32296183]; AIFM1 (BioGRID) [PMID 34079125]; AIG1 (IntAct/BioGRID) [PMID 32296183]; AKAP1 (BioGRID) [PMID 34079125]; APOD (IntAct/BioGRID) [PMID 32296183]; APP (BioGRID) [PMID 21832049]; AQP1 (IntAct/BioGRID) [PMID 32296183]; BET1 (IntAct/BioGRID) [PMID 25416956]; BRD4 (IntAct) [PMID 22761572]; BSG (BioGRID) [PMID 31536960]; C4orf3 (IntAct/BioGRID) [PMID 32296183]; CANX (BioGRID) [PMID 31536960]; CD44 (BioGRID) [PMID 31536960]; CD53 (IntAct/BioGRID) [PMID 32296183]; CFTR (IntAct) [PMID 36012204]; CHCHD4 (BioGRID) [PMID 31536960]; CLDN19 (IntAct/BioGRID) [PMID 32296183]; COX14 (IntAct/BioGRID) [PMID 29568061]; COX7C (BioGRID) [PMID 31536960]; CRB3 (IntAct/BioGRID) [PMID 32296183]; CSGALNACT2 (IntAct) [PMID 31515488]; CYB5R3 (BioGRID) [PMID 31536960]; CYBC1 (IntAct) [PMID 31515488]; DEFB127 (IntAct/BioGRID) [PMID 32296183].
BCL2L13 interacts with DLD (BioGRID) [PMID 31536960]; EFNA4 (BioGRID) [PMID 33961781]; ERG28 (IntAct/BioGRID) [PMID 32296183]; ERMP1 (IntAct/BioGRID) [PMID 32296183]; EXD2 (BioGRID) [PMID 32877691]; FAM210B (IntAct/BioGRID) [PMID 32296183]; FIS1 (BioGRID) [PMID 32877691]; FKBP8 (BioGRID) [PMID 32877691]; FXYD3 (IntAct/BioGRID) [PMID 32296183]; FZD7 (IntAct/BioGRID) [PMID 32296183]; GABARAPL2 (IntAct/BioGRID/HPRD) [PMID 16189514, 25416956]; GALNT2 (IntAct/BioGRID) [PMID 32296183]; GAST (IntAct/BioGRID) [PMID 32296183]; HMOX2 (IntAct/BioGRID) [PMID 32296183]; HRAS (IntAct) [PMID 30194290]; HSPD1 (IntAct) [PMID 22921587]; HTRA2 (IntAct/BioGRID) [PMID 31617661]; IMMP2L (IntAct/BioGRID) [PMID 31617661]; ITGB5 (BioGRID) [PMID 31536960]; ITM2B (IntAct) [PMID 31515488]; JAGN1 (IntAct/BioGRID) [PMID 32296183]; KIF1B (IntAct) [PMID 32814053]; KRAS (IntAct/BioGRID) [PMID 30194290]; LACTB (IntAct/BioGRID) [PMID 31617661]; LAT (IntAct/BioGRID) [PMID 32296183].
BCL2L13 interacts with LHFPL5 (IntAct) [PMID 31515488]; LPAR3 (IntAct/BioGRID) [PMID 32296183]; MAL (IntAct/BioGRID) [PMID 32296183]; MAP1LC3B2 (BioGRID) [PMID 30625316]; MARCHF5 (BioGRID) [PMID 32877691]; MAVS (BioGRID) [PMID 32877691]; MCFD2 (BioGRID) [PMID 31536960]; MGST3 (IntAct/BioGRID) [PMID 29568061]; MT-CO2 (BioGRID) [PMID 31536960]; MTCH1 (BioGRID) [PMID 32877691]; MTCH2 (BioGRID) [PMID 32877691]; MTNR1B (IntAct/BioGRID) [PMID 26514267]; NINJ2 (IntAct/BioGRID) [PMID 25416956]; NPTN (BioGRID) [PMID 31536960]; NRAS (IntAct/BioGRID) [PMID 30194290]; OCIAD1 (BioGRID) [PMID 32877691]; OPTN (BioGRID) [PMID 31723608]; PLLP (IntAct/BioGRID) [PMID 25416956]; PLN (IntAct/BioGRID) [PMID 25910212, 32296183]; PLP1 (IntAct/BioGRID) [PMID 26871637, 32296183]; PLPP4 (IntAct/BioGRID) [PMID 32296183]; PNPT1 (BioGRID) [PMID 31536960]; POR (BioGRID) [PMID 31536960]; RAB5A (BioGRID) [PMID 34079125]; RAB7A (BioGRID) [PMID 34432599].
BCL2L13 interacts with RHOT2 (BioGRID) [PMID 32877691]; SCO1 (BioGRID) [PMID 35831314]; SLC25A4 (IntAct) [PMID 22921587]; SLC25A46 (BioGRID) [PMID 32877691]; SLC30A8 (IntAct/BioGRID) [PMID 32296183]; SLC35A1 (IntAct/BioGRID) [PMID 32296183]; SLC35G5 (IntAct/BioGRID) [PMID 32296183]; SLC7A1 (IntAct/BioGRID) [PMID 28514442, 33961781]; SMIM1 (IntAct/BioGRID) [PMID 32296183]; SND1 (BioGRID) [PMID 31536960]; SOD1 (IntAct/BioGRID) [PMID 28514442, 33961781]; SORBS3 (BioGRID) [PMID 33961781]; SPOCK1 (IntAct/BioGRID) [PMID 32296183]; STX12 (IntAct/BioGRID) [PMID 32296183]; STX8 (IntAct/BioGRID) [PMID 32296183]; TM6SF2 (IntAct/BioGRID) [PMID 32296183]; TMEM128 (IntAct/BioGRID) [PMID 25416956]; TMEM14C (IntAct/BioGRID) [PMID 32296183]; TMEM242 (IntAct/BioGRID) [PMID 32296183]; TMEM254 (IntAct/BioGRID) [PMID 32296183]; TMEM51 (IntAct/BioGRID) [PMID 32296183]; TMEM72 (IntAct/BioGRID) [PMID 32296183]; TMEM86A (IntAct/BioGRID) [PMID 32296183]; TMEM86B (IntAct/BioGRID) [PMID 25416956, 32296183]; TMEM97 (IntAct/BioGRID) [PMID 32296183].
BCL2L13 interacts with TMUB2 (IntAct/BioGRID) [PMID 25416956]; TNF (IntAct/BioGRID) [PMID 32296183]; TNMD (IntAct/BioGRID) [PMID 32296183]; TOMM20 (IntAct/BioGRID) [PMID 29568061]; TOMM22 (IntAct/BioGRID) [PMID 29568061]; TOMM40 (BioGRID) [PMID 31536960]; TOP3B (BioGRID) [PMID 35748872]; TRARG1 (BioGRID) [PMID 32296183]; TRIM67 (BioGRID) [PMID 36215168]; TSPAN31 (BioGRID) [PMID 33961781]; ULK1 (BioGRID) [PMID 30625316]; UPK1B (BioGRID) [PMID 25416956]; VAMP3 (IntAct/BioGRID) [PMID 25416956]; VAMP4 (IntAct/BioGRID) [PMID 25416956]; VDAC3 (BioGRID) [PMID 31536960]; VIRMA (BioGRID) [PMID 29507755]; WFS1 (IntAct) [PMID 32814053].